GO term: metanephric nephron tubule development
Species: Homo sapiens
Database: Gene Ontology annotations
Description: The progression of a metanephric nephron tubule over time, from its initial formation to the mature structure. A metanephric nephron tubule is an epithelial tube that is part of the metanephric nephron, the functional part of the metanephros.
Identifier: GO:0072234
Parent terms: is a nephron tubule development; is a metanephric tubule development; is a metanephric nephron epithelium development
Child terms with annotated genes: metanephric ascending thin limb development (4); metanephric distal convoluted tubule development (5); metanephric proximal convoluted tubule development (2); metanephric proximal straight tubule development (1); metanephric thick ascending limb development (2); metanephric distal tubule development (7); metanephric loop of Henle development (6); metanephric proximal tubule development (5); metanephric nephron tubule morphogenesis (8); metanephric connecting tubule development (1)
Aspect: biological process
Evidence codes: IEA electronic annotation; ISS sequence or structural similarity

Genes annotated directly (2):
- OSR1 (odd-skipped related transcription factor 1): involved in, ISS; IEA
- PAX8 (paired box 8): involved in, ISS; IEA

Further genes annotated to more specific terms (16):
ACAT1, AQP1, CALB1, HES1, HES5, LGR4, PAX2, PKD1, PKD2, POU3F3, SLC22A1, SLC22A6, SOX8, SOX9, UMOD, WNT7B
